PD158636
Homo sapiens, Probes & Drugs

Targets (16):
- GABRA1 (gamma-aminobutyric acid type A receptor subunit alpha1): biochemical pActivity 6.09
- GABRA2 (gamma-aminobutyric acid type A receptor subunit alpha2): biochemical pActivity 6.09
- GABRA3 (gamma-aminobutyric acid type A receptor subunit alpha3): biochemical pActivity 6.09
- GABRA4 (gamma-aminobutyric acid type A receptor subunit alpha4): biochemical pActivity 6.09
- GABRA5 (gamma-aminobutyric acid type A receptor subunit alpha5): biochemical pActivity 6.09
- GABRA6 (gamma-aminobutyric acid type A receptor subunit alpha6): biochemical pActivity 6.09
- GABRB1 (gamma-aminobutyric acid type A receptor subunit beta1): biochemical pActivity 6.09
- GABRB2 (gamma-aminobutyric acid type A receptor subunit beta2): biochemical pActivity 6.09
- GABRB3 (gamma-aminobutyric acid type A receptor subunit beta3): biochemical pActivity 6.09
- GABRD (gamma-aminobutyric acid type A receptor subunit delta): biochemical pActivity 6.09
- GABRE (gamma-aminobutyric acid type A receptor subunit epsilon): biochemical pActivity 6.09
- GABRG1 (gamma-aminobutyric acid type A receptor subunit gamma1): biochemical pActivity 6.09
- GABRG2 (gamma-aminobutyric acid type A receptor subunit gamma2): biochemical pActivity 6.09
- GABRG3 (gamma-aminobutyric acid type A receptor subunit gamma3): biochemical pActivity 6.09
- GABRP (gamma-aminobutyric acid type A receptor subunit pi): biochemical pActivity 6.09
- GABRQ (gamma-aminobutyric acid type A receptor subunit theta): biochemical pActivity 6.09
